# GO0008536 ran gtpase binding

Organism: Mus musculus
Source: miEAA, miRWalk GO mature

microRNAs (2):
mmu-miR-24-3p, mmu-miR-26a-5p
